Organism: Homo sapiens
Source: DisGeNET, all sources
Class: Finding

Score 0.1 to 0.3 (14):
ADH1C GBA1 GLUD2 MAPT ATXN3 NR4A2 PRKN ATXN2 ATXN8OS SNCA TBP SNCAIP FBXO7 LRRK2

Disease: Substantia nigra gliosis
UMLS: C1846865
